Set: neoplasm by histology
Species: Homo sapiens
Database: Harmonizome dataset HPO Gene-Disease Associations
Description: Neoplasm categorized according to type of histological abnormality. (Human Phenotype Ontology, HP_0011792)
Link: http://compbio.charite.de/hpoweb/showterm?id=HP:0011792
Set type: phenotype
Association: gene-phenotype associations by mapping disease genes to disease phenotypes
Measurement: association by data aggregation

Genes (152):
AKT1, ANTXR2, APC, ASCL1, ASPSCR1, AXIN2, BAP1, BAX, BDNF, BRAF, BRCA2, BUB1, BUB1B, BUB3, CCBE1, CDC73, CDK4, CDKN1B, CDKN1C, CDKN2A, CDKN2B, CDKN2D, CEP57, CHEK2, COL18A1,
COL1A1, CREB1, CTNNB1, CTSC, DCC, DDB2, DDIT3, DHCR24, DICER1, DIS3L2, EDN3, EP300, ERBB2, ERCC3, EWSR1, EXT1, EXT2, FAT4, FGFR3, FH, FLCN, FLNA, FOXC2, FOXO1, FUS,
GABRD, GDNF, GLI3, GNAS, GPC3, GPC4, H19, HDAC4, HMGA2, HRAS, IDH1, IDH2, IGF2, KCNAB2, KCNQ1OT1, KIT, KLLN, KRAS, KRT1, KRT10, KRT17, LEMD3, MBTPS2, MC1R, MCC,
MDM2, MEN1, MITF, MLH1, MLH3, MNX1, MSH2, MSH6, MTAP, NBN, NF1, NF2, NFIX, NME1, NOTCH3, NR4A3, NRAS, NSD1, OCA2, OFD1, PALB2, PAX3, PAX7, PDGFB, PDGFRA,
PDGFRB, PDGFRL, PHOX2B, PIK3CA, PLCD1, PMS2, POLH, POT1, PRDM16, PTCH1, PTCH2, PTEN, PTH1R, PTPN11, PTPN12, PTPRJ, RAD54B, RAF1, RB1, RECQL4, RET, RPS19, RUNX1, SDHA, SDHB,
SDHC, SDHD, SETBP1, SKI, SLC37A4, SLC67A1, SMAD4, SOS1, SOX18, SOX2, SPRED1, SSX1, SSX2, STK11, SUFU, TAF15, TERT, TFAP2A, TFG, TP53, TRIM37, TRPV3, TSC1, TSC2, WRN,
WT1, XPC
